GO term: fluid transport
Species: Rattus norvegicus
Database: Gene Ontology annotations
Description: The directed movement of substances that are in liquid form in normal living conditions into, out of or within a cell, or between cells, by means of some agent such as a transporter or pore.
Identifier: GO:0042044
Parent terms: is a transport
Child terms with annotated genes: water transport (27); epithelial fluid transport (13)
Aspect: biological process
Evidence codes: IEA electronic annotation; ISO sequence orthology; NAS non-traceable author statement

Genes annotated directly (4):
- Ext1 (exostosin glycosyltransferase 1): acts upstream of or within, ISO
- Ext2 (exostosin glycosyltransferase 2): acts upstream of or within, ISO
- Psmd4 (proteasome 26S subunit ubiquitin receptor, non-ATPase 4): involved in, NAS PMID:10505793
- Slc4a11 (solute carrier family 4 member 11): involved in, IEA; ISO

Further genes annotated to more specific terms (34):
- Ahcyl1 (adenosylhomocysteinase-like 1)
- Aqp1 (aquaporin 1)
- Aqp10 (aquaporin 10)
- Aqp11 (aquaporin 11)
- Aqp12a (aquaporin 12A)
- Aqp2 (aquaporin 2)
- Aqp3 (aquaporin 3 (Gill blood group))
- Aqp4 (aquaporin 4)
- Aqp5 (aquaporin 5)
- Aqp6 (aquaporin 6)
- Aqp7 (aquaporin 7)
- Aqp8 (aquaporin 8)
- Aqp9 (aquaporin 9)
- Avp (arginine vasopressin)
- Avpr2 (arginine vasopressin receptor 2)
- Cftr (CF transmembrane conductance regulator)
- Cldn18 (claudin 18)
- Csf2 (colony stimulating factor 2)
- Ctns (cystinosin, lysosomal cystine transporter)
- Edn1 (endothelin 1)
- Ednrb (endothelin receptor type B)
- Has2 (hyaluronan synthase 2)
- Hyal2 (hyaluronidase 2)
- Itpr1 (inositol 1,4,5-trisphosphate receptor, type 1)
- Large1 (LARGE xylosyl- and glucuronyltransferase 1)
- Mip (major intrinsic protein of lens fiber)
- Mylk2 (myosin light chain kinase 2)
- Pkp1 (plakophilin 1)
- Scnn1b (sodium channel epithelial 1 subunit beta)
- Sctr (secretin receptor)
- Slc14a1 (solute carrier family 14 member 1 (Kidd blood group))
- Slc26a6 (solute carrier family 26 member 6)
- Slc5a1 (solute carrier family 5 member 1)
- Upk3a (uroplakin 3A)
